Atf2
Mus musculus, miEAA, miRTarBase mature

microRNAs (12):
- mmu-miR-19b-3p
- mmu-miR-17-5p
- mmu-miR-466o-3p
- mmu-miR-466m-3p
- mmu-miR-758-3p
- mmu-miR-1b-5p
- mmu-miR-377-3p
- mmu-miR-451a
- mmu-miR-425-5p
- mmu-miR-26a-5p
- mmu-miR-301b-3p
- mmu-miR-466f-3p
